Organism: Mus musculus
Source: Enrichr library Allen Brain Atlas
Set type: genes expressed above or below the brain average in a brain structure
Resource: http://www.brain-map.org/

Up-regulated or higher (301):
Psma8 SULT1C3 Prkd3 Mlc1 Rpl5 Rnh1 Nol3 P3h3 Doc2b Sema4f Bbs10 Ormdl3 Spcs2 Surf4 Pomc Ctss Gata2 Zfp580 Pak3 Dok2 Ngb Ms4a8a Ghrhr Ankrd34b Cln3
Gtf2h2 Hsd3b7 Esr1 Rpl35a Tars1 Zfp64 Slc22a13 Sptlc3 Prkcsh Lsm14a Psmb4 Ecel1 Pcsk1 Gpc4 Sec61a2 CTSV P2ry14 Dmtf1 Tac2 Thsd1 Plxna3 Popdc1 Ndn Get1 Kiss1
Rabl2 MGC50722 Prpsap1 Sdc2 Slit2 Amigo2 Ddx19b Gstz1 Poldip3 Disp3 Gatc Asb4 Pkd1l1 Ddx39a Kmt5c SERPINA3 Gpr171 Ift81 Nlrp5 Fbxo10 Glipr1l2 Cbx5 Tead2 Armc9 Dnajc16
Gca Hook3 Mesd Vkorc1l1 Spint2 Hand1 Ets2 Wnt5a Taf9b Nop56 Odad1 Ccnb1 Ntf5 Cd300ld Magel2 Pitpnm1 Samsn1 Pgr Scarb1 Lonrf3 Fzd5 Rps6ka6 Nlrc4 Rpl10 Ccdc78
Stxbp2 Fezf1 Gpr149 Foxb1 Fam193a Neu3 Scnm1 Coq8b N4bp1 Doc2a Ccl24 Tm4sf20 Washc4 Peg10 Vim Kcna5 Golga5 Ssr1 Prpsap2 Gnb2 C10ORF54 Gtf3c2 Lrrc42 Chrm5 Cul4b
Rreb1 Phkb Syce1 Mob3a Nectin3 Traip Sell Pcdhgc3 Fhl1 Grhl2 Mov10 Kcnk2 Tmed4 Rab9b Galns Zmym3 Zfp346 Slamf1 Fkbp6 Rad51 Plagl1 Srsf2 Dlx1 Cartpt Rps12
Hspa13 Lfng Atxn2l Anapc4 Agrp Slc5a3 Ankmy2 Zmym4 Cxcl10 Efna5 Tbrg4 Isl1 Sav1 C11ORF91 Rcn1 Atic Adamts1 Cep120 Tfcp2 Camsap1 Pkp3 C14ORF119 Cst11 Dync2h1 Plscr3
Gpr85 Rtl5 Akr1b10 Rbbp6 Cmtm4 Dnajc11 Mrgprx2 Wsb1 TAS2R40 N4bp2l1 Trip4 Setdb2 Calb1 C17ORF80 Nr5a1 Gpr101 Donson Gpr35 Calcr Tmx1 Lancl1 Cdh2 Cdh4 Wfdc8 Qpctl
Mcrip2 Tspan12 Kiss1r Wdr46 Mboat7 Gnai2 Nenf Gal Cd99l2 Prpf3 Mapk15 Pcsk1n Klhl10 Esyt3 Utf1 Nr0b1 Ddx55 Gpc3 Cd8b1 Xrn1 Cnr1 Aatf Ddx5 Cdc7 Grb7
Ascl2 Plxnc1 S100pbp Anks6 Nipal4 Cbln1 Hdc Gdpd2 Mcfd2 Erp44 Gpld1 Rpn1 Ddx39b Six1 Mki67 Lgals8 Ccn4 Rrp12 Crx Senp7 Cnn2 Hoxd10 Pmch Trappc5 Adgrl2
Retn Cacna2d1 Rccd1 Odad4 Arhgap36 Trp53 Cul7 Gpx3 Tshr Frat1 Tnpo1 Crtc3 Lca5 Sox11 Gjd4 Id4 Foxl1 Fastkd5 Blcap Il27ra Tmem9 Gsx1 Naa20 Gpr50 Pusl1
Ovgp1 Tra2b Marchf7 Hes7 Sgpp1 Itih3 Ripply3 Tcl1 Spata24 Hspb7 Crabp1 Erp29 Atoh1 Maoa Hspa1l Krtcap2 Hdac7 Fscn2 Hdac6 C2ORF68 Prss50 AW554918 Cd44 Cdhr2 Tmem35a
Gtf2i

Down-regulated or lower (300):
ZNF606, Kif27, Eid2, Pkd1l3, Pgghg, Plekha8, Hoxd12, Tmtc2, Gdf2, Ptcd3, Acox2, Igf1r, C6ORF120, Fmr1, Fndc5, Nln, Prrg2, Klhl38, Krt71, Fbxw7, Hdx, Lipf, Sctr, Tank, Mllt6,
Sgms2, Pabir2, Tas2r138, Mc2r, Gcdh, Enpep, Zfp804a, Abo, Insr, Polr1b, Vwc2l, Prpf40b, Ddx46, Polr1e, Vgll3, Pcdhb11, Nod2, Slc35c1, Fgfbp3, Zfp212, Mgst3, Ddx28, Cpeb3, Eml1, Exph5,
Klrd1, Pin4, Irak3, Dusp23, Pxmp4, Cpa2, Fam131b, Naa50, Slc25a31, B4galnt3, C1ORF111, Ttc36, Trim6, Fn3k, Gipc2, Pofut1, Pacrg, Atg9a, Stat2, UQCRHL, Pcdhb6, C16ORF74, Cdcp1, Kcnk1, Casz1,
Adamts7, Gpatch2, Ccdc14, Lgi2, Rnf43, Bag5, Hfe, Afap1, Nek6, LOC100132146, ZNF688, Chst14, Erbb3, Cxxc5, Recql, Eif5a2, Sfmbt2, Ms4a1, Zbtb35, Fmo3, Atf7ip2, Kcnj11, Rpain, Myo1d, Esf1,
Carf, Pno1, Gphb5, Parp2, Cnmd, Heg1, Gls2, Dact1, Pros1, Lrrc39, Atp2c1, Slc25a13, Trnau1ap, Rhobtb1, Gcnt3, Aoc3, Ccdc102a, Fam135a, Pard6a, Apol8, Rassf5, Inpp5j, Txndc8, Stk10, Rnf220,
Cep152, Csf3, Pkp4, Ppp1cb, Hapln2, Tmem134, C1ORF210, C15ORF61, Dhps, Ttc16, Dph1, Fsd1l, Lrguk, Sirt1, Flt4, Rpia, Ccdc85b, Asb11, pc, Ltb, Dek, Eif2a, Nol8, Cd22, Fmo2,
Zkscan3, Mob1b, Etv1, Cby2, Rgs7bp, Sgk2, C8a, Reep1, Plch1, Triobp, Ccdc134, Pyroxd1, Hsd11b2, Gmppb, Syt7, Zbtb42, Slc26a9, Kcnk6, Dcp2, Atp8b3, Tuft1, Adgrg2, Hoxd1, G0s2, Arb2a,
Gapdhs, Ttc21a, Wdr89, Cbr4, Dexi, Il13, C11ORF87, Dnaaf10, Prr16, Uts2r, Sucnr1, Slc50a1, Lrig2, Slc7a13, Plaa, Galnt6, Thap12, LOC100129520, Gtpbp3, Kctd18, Tgif1, Pabpc1l, Spatc1, Trim14, Mindy3,
Myo5c, Rab37, Klhdc7a, Il23r, St3gal6, Wdr62, Npr3, Lsm14b, Rab38, Gpr160, Ankrd34c, Fitm2, Ncapd2, Tmem238, Hnrnph2, Gtsf1l, Nrip3, Inpp5d, Cyp1a2, Wdr36, Lpin3, Tmem17, Tbl1xr1, Hs3st3a1, Krt32,
Dhx38, Klf13, Borcs8, Clgn, Dmrta1, Dbf4, Kcns2, Acvr1, Ckm, Hoxc5, Ddit4, Pmel, Mre11a, Cd40lg, Tmem177, Krt16, Pip4k2a, Stxbp4, Rbp7, Lrrc8e, Diaph3, DAZ2, Pphln1, Dio3, Gpd1,
Pgp, Krt222, Gpr34, Nmur1, C1ORF192, Gpr135, Lta, Furin, Ndufaf4, Dnai7, Ift20, Prpf4b, Trim54, Kcna6, Tax1bp3, Jmjd4, Obscn, ZNF707, Plekho1, Tln2, Heatr3, Fut2, Scamp2, Trmt2b, Tmed5,
Peds1, Sord, Pars2, Sun2, Ripk1, Arap3, Mybl2, Tfip11, CYHR1, Ube2g1, Gprc5a, Pcdhb3, Prr11, Foxi2, Fbxw9, Ppp1r14a, Rab11a, Orc1, Wnk4, Cd207, Yrdc, Sh3pxd2a, Tmem139, Map1lc3a, Pi15

Gene set: Ventromedial hypothalamic nucleus, dorsomedial part
